# Muir-Torre syndrome

Organism: Saccharomyces cerevisiae S288C
Source: Alliance of Genome Resources disease annotations
Evidence codes: IEA electronic annotation

A Lynch syndrome that is characterized by a propensity to develop cancers of the gastrointestinal tract, genitourinary tract, and skin that has material basis in mutations in DNA mismatch repair genes.

Associated genes (3):
- HNT2 (bis(5'-adenosyl)-triphosphatase): implicated via orthology, IEA based on Fhit (Mmu)
- MLH1 (mismatch repair ATPase MLH1): implicated via orthology, IEA based on MLH1 (Hsa)
- MSH2 (mismatch repair ATPase MSH2): implicated via orthology, IEA based on MSH2 (Hsa)

Identifier: DOID:0050465
Synonyms: CUTANEOUS SEBACEOUS NEOPLASMS AND KERATOACANTHOMAS, MULTIPLE, WITH GASTROINTESTINAL AND OTHER CARCINOMAS; MRTES; Muir-Torré syndrome
Parent terms: is a hereditary nonpolyposis colorectal cancer type 2; is a sebaceous gland neoplasm; is a Genetic Skin Diseases
